Familial cold urticaria
Homo sapiens, DisGeNET, all sources

UMLS: C0343068
Class: Disease or Syndrome

Score 0.3 or more (4):
NLRP3 NLRC4 MME PLCG2

Score below 0.1, mostly text-mined (16):
- IL1B (interleukin 1 beta)
- IL1A (interleukin 1 alpha)
- IL1RN (interleukin 1 receptor antagonist)
- CASP1 (caspase 1)
- MTOR (mechanistic target of rapamycin kinase)
- MEFV (MEFV innate immunity regulator, pyrin)
- TNF (tumor necrosis factor)
- TRPM8 (transient receptor potential cation channel subfamily M member 8)
- NLRP12 (NLR family pyrin domain containing 12)
- CCR4 (C-C motif chemokine receptor 4)
- IL6 (interleukin 6)
- VAMP7 (vesicle associated membrane protein 7)
- MKNK1 (MAPK interacting serine/threonine kinase 1)
- HPSE (heparanase)
- TRPV2 (transient receptor potential cation channel subfamily V member 2)
- TAC4 (tachykinin precursor 4)
